microRNA set: UCGGCCG
Species: Homo sapiens
Database: miEAA, miRBase Seed family mature

microRNAs (1):
hsa-miR-4665-3p
